Set: kinetochore organization
Species: Homo sapiens
Database: Harmonizome dataset GO Biological Process Annotations 2023
Description: A process that is carried out at the cellular level which results in the assembly, arrangement of constituent parts, or disassembly of the kinetochore, a multisubunit complex that is located at the centromeric region of DNA and provides an attachment point for the spindle microtubules. (Gene Ontology, GO_0051383)
Link: http://amigo.geneontology.org/amigo/term/GO_0051383
Set type: biological process
Association: gene-biological process associations from curated gene annotations
Measurement: association by literature curation

Genes (11):
CENPA, CENPC, CENPE, CENPF, CENPH, CENPT, CENPW, DLGAP5, MIS12, NPC1, NUF2
